GO term: prostaglandin transmembrane transporter activity
Species: Bos taurus
Database: Gene Ontology annotations
Description: Enables the transfer of prostaglandins from one side of a membrane to the other. A prostaglandin is any of a group of biologically active metabolites which contain a cyclopentane ring due to the formation of a bond between two carbons of a fatty acid. They have a wide range of biological activities.
Identifier: GO:0015132
Parent terms: is a icosanoid transmembrane transporter activity
Aspect: molecular function
Evidence codes: IBA biological aspect of ancestor; IEA electronic annotation; ISS sequence or structural similarity

Genes annotated directly (5):
- SLC22A6 (solute carrier family 22 member 6): enables, IEA; ISS
- SLC22A1 (solute carrier family 22 member 1): enables, ISS; IEA
- SLC22A7 (solute carrier family 22 member 7): enables, ISS; IEA
- SLCO3A1 (solute carrier organic anion transporter family member 3A1): enables, IEA; ISS
- SLCO2A1 (solute carrier organic anion transporter family member 2A1): enables, IBA; IEA

Genes annotated directly: enables, IEA (4):
- SLC22A11 (solute carrier family 22 member 11)
- SLC22A2 (solute carrier family 22 member 2)
- SLC22A8 (solute carrier family 22 member 8)
- SLCO4A1 (solute carrier organic anion transporter family member 4A1)
